Transcription factor: Bach2 (BTB and CNC homology, basic leucine zipper transcription factor 2) (part 2 of 3)
Species: Mus musculus
Database: TFLink, small- and large-scale evidence

Targets, continued:
Gem, Dnaaf10, Slc35a3, Tbl2, Dgka, C1galt1, Plcl1, Zw10, Rnf113a1, Kbtbd4, Smg6, Sdhd, Cmpk2, Pik3r3, Hbb-bh1, Nup214, Zfp418, Tbl3, Fbxo6, Lca5l, Syk, Abtb1, Tep1, Abca4, Smpdl3a,
Tfeb, Rabl3, Zcrb1, Lpgat1, Dvl3, Pex16, Gadd45b, Otulinl, Mrpl47, Chst3, Card11, Tsr3, Asap1, Cradd, Lancl2, Maf, Luzp1, Rfx5, Mvk, Triobp, Cc2d1a, Runx2, Iqgap2, Emc8, Rab36,
Adamts8, Kcnq1, Klf10, Rps27, Hemk2, Syne1, Ubxn4, L3mbtl1, Tmem175, Arhgap31, Nsfl1c, Med8, Lnpk, Parp2, Pik3ca, Txlng, Pla2g5, Tfdp2, Rps6kb1, Ttc19, Rngtt, Spag5, Cmtm6, Ruvbl2, Terf2ip,
Pnn, Proser2, Gm43552, Dbndd1, Idh3a, Clec2d, Clec12a, Rtn3, Actb, Mydgf, Srp14, Tcf12, Dhdds, Ndufs2, Birc3, Spring1, Itprip, Idua, Hivep3, Rimklb, Ptk2, Kmt2d, Arhgdib, Rps25, Zfp668,
Taf4, Prim1, Ubr2, Ahsa1, Cetn4, Psmb6, Invs, Plrg1, Atp6v0a2, Fem1a, Sult2b1, Slain1, Ajuba, Mrps28, Dync1i1, Trmo, Il16, Cd2ap, Pcbd2, Vegfb, Chchd5, Tmem19, Relb, Kat2b, Dsp,
Bsdc1, 3110070M22Rik, Zfp664, Atf7ip2, Lamb3, Cep83, Mocs3, Ccdc116, Abhd14a, Arhgap1, Plcl2, Btrc, Plaa, Cerk, Lmo7, Pusl1, Ndufb2, Myh10, Dnaaf1, Mrpl20, B4galnt3, Asic4, Cltb, Entpd6, Atp1a1,
Prkx, Ctdsp1, Fmr1, Cdc45, Csrp1, Usp32, Trpm4, Naa12, Pank1, Unc45a, Cc2d1b, Gmds, Cd99l2, Fdxacb1, Ppara, Vldlr, Man2a2, Arhgef17, Nmt2, Csgalnact1, P2rx5, Rangap1, Naga, Tet2, Pi4kb,
Slc30a9, Cemip, Calcrl, Atraid, Cfap97, Fbxo4, Klhl17, Mgat3, Dsn1, Rad51ap2, AY074887, Cmtm8, Zfp362, Spout1, Msh2, Cdc73, Prkag2, Chp1, Casp8, Mrps23, Eps15, Ciao1, Lgalsl, Mtnd4l, Ninj1,
Pllp, Pcnx4, Snap29, Relt, Fsd1l, Ccnl2, Msh5, Zfp358, Arhgap44, Myo6, Hp1bp3, Neb, Gpc2, Arl6ip6, Spart, Pgap3, Gas7, Mrpl55, Ctdspl2, Gramd4, Trp53inp1, Aqp3, Copg2, Ccl24, Pitpnb,
Mapk7, Rrs1, Aldh5a1, Ccdc57, Cdk5rap1, Spata45, Tmem170, Pcbp2, Dnajc3, Pik3c2b, Map2k5, Kat8, Myef2, Pcgf5, Atf3, Nqo1, Ndc1, Zfp786, Gtf2h3, Ksr2, Cox6c, Gm21970, Slc36a1, Baz1a, Tmem235,
Bbs12, Asf1a, Mrpl32, Mllt1, Fos, Tbc1d7, Ppp1cc, S1pr1, Ccn3, Zdhhc7, Slc25a13, Mars2, Hmgn3, Pold2, Rtl8c, Dnajb12, Ppan, Sh3kbp1, Vps9d1, Zc3h10, Ccdc186, Dock6, Gpr19, Sec22b, Tlnrd1,
Mrps5, Usp20, Smim8, Gpd2, Gm37240, Pop5, Dhx40, Selenof, Vstm4, Socs2, Rufy3, Slc35e3, Cep104, Slc50a1, Tacc3, Cers2, Ezr, Ntsr2, Gca, Ube2g1, Lgals8, Madd, Nr4a3, Gas2l3, Phf8,
Pds5a, Inka1, Fis1, Slc43a1, Grik5, Hnrnpdl, Gabbr1, Frmd4a, Mtcl2, Dhrs11, Pom121, Chadl, Mt2, Isca1, 9530068E07Rik, Pola2, Ddx27, Mis12, Jmjd1c, Itprid2, Erlin1, Arhgap33, Ece1, Aasdhppt, Zfp688,
Ncs1, Zscan21, Dnase2a, Dpy30, Il7r, Foxn3, Cdk17, Tprg1l, Rgs18, Usp34, Rsph3a, Epc1, Tcp11l1, Svbp, Alg6, Med10, Mark3, Rbm6, Ak3, Pard6b, Gclm, Etfa, Hsp90aa1, Zfp866, Bcs1l,
Fmnl1, Rnf2, Cse1l, Tmem242, Mcm10, Rrp1, Vcpkmt, Zc3h12d, Derl3, Nid2, Dpagt1, Per2, Nol8, Zfp787, Ttll12, Vipr1, Uqcrc1, Fbxw4, Emc10, Anapc5, B4galt3, Afap1l1, Mga, Stxbp1, Foxq1,
Selenow, Gtf2e1, Asnsd1, Gtpbp10, Lztr1, Dipk1a, Wif1, Fgd6, B4galt1, Cxcl5, Hoxa4, Flii, Tubd1, Sh3d19, Arih1, Rflna, Cep135, Gorasp2, Stpg1, Sugct, Rexo2, Mertk, Cd53, Ndufs1, Glud1,
Sv2c, Exoc1, Med29, Hcfc1r1, Hdgfl2, Dnlz, Hrh2, Tedc1, Pabpn1, Pym1, Dapk2, Tmem214, Fcgr3, Pfn1, Cbll1, Paip2, Ccnj, Fetub, Suv39h2, Ralgapa2, Ascc3, Numbl, Osbpl2, Cmtr2, Abcf3,
Wsb2, Phlda3, Ypel1, Rassf5, Cd5, Mis18bp1, B3galt5, 4930524J08Rik, Rbmxl1, Ufsp2, Dip2c, Mysm1, 2310022A10Rik, Parp11, Cdk14, Abhd16a, Lats1, Rab5a, Tmem203, Ddx54, Siah1a, Wbp1, Chid1, Nphp1, Dnmt3l,
Snx12, Usp35, Zc3hc1, Lig1, Rps21, Sra1, Hikeshi, Ndufs7, Akip1, Exosc8, Slc60a1, Tspoap1, Tab3, Slc25a15, Zbtb17, Usp47, A130057D12Rik, Nkiras1, Tmem64, Proc, Ccnf, Zfp74, Trgv6, 1700020L13Rik, Pdk1,
Rmc1, Ccdc73, Pole3, E2f3, Il23r, Slc25a4, Eri2, Slc11a1, Fkbp8, Eloc, Porcn, Sphk1, Tnfaip8l1, Fam168a, Evi2a, Sema6c, Fbrsl1, Bmp8a, Nfe2l1, Trim24, Kcnk9, Kdm3a, Lap3, Slc39a9, Ms4a4b,
Nop16, Dnttip2, Cyth2, Mphosph8, Hook2, Shisal1, Nudt6, Phf7, Romo1, Pdap1, Rasgrp3, Gpx4, Rpl18, Itk, Napepld, Prmt9, Hnrnpl, Scamp4, Camkk1, Utp3, Pcgf2, Itgb3, Pstk, Trafd1, Mtx3,
Tubgcp4, P2ry2, Dalrd3, Atp6v0c, Wdhd1, Fh1, Serinc3, Ptpn12, Pex6, Tbc1d2b, Snai3, Gad2, Oxsr1, Cxxc5, Lysmd1, Iffo2, Rpl27a, Gbp4, Ssmem1, Fgfrl1, Itfg2, Samd15, Trim44, Cyth4, Mrps34,
Cep72, Atp5mk, Tiprl, Mfn1, Tom1l1, Gpc5, Zbed6, Bcl6, Fnbp1, Gm14305, Ccnjl, Hpse, Eno2, Mlec, Trim37, Rerg, Dapk1, Mcph1, Srsf5, Pnrc1, Acad10, Polr1has, Fdps, Snd1, Ndufb5,
Arcn1, Mier1, Zpr1, Birc2, Homer1, Axl, Foxp2, Ighj1, Gid4, Dock11, Gmpr2, Gna13, Pabpc4, Ptpn5, Insyn1, Atg2a, Synm, Muc1, Rasgef1b, Zfp574, Atxn2, Syn1, L2hgdh, Hnrnpa3, Cacnb3,
Slc35d1, Zfr, Phka1, Cdv3, Zc3h6, Spata33, Crygn, Mrpl44, Bloc1s1, Tgif1, Slc52a3, Frat2, Prmt3, Caap1, Phf5a, Ctr9, Ppp1r9b, Prdx2, Ocel1, Nkd2, Dst, Otud7b, Sertad1, Sdccag8, Tbc1d10c,
Prss50, Exoc4, Abcb4, Rnf166, Arhgef1, Prune1, Gjc1, Hadhb, Gspt1, Dnttip1, Tm2d1, Pigl, Hdac10, Msh3, Btaf1, Rap1gap, Trnp1, Tmem101, Klhl18, Fam117b, Zfp451, Atp6v1c1, Pgm2, Mthfr, Rab3gap2,
2310033P09Rik, Stk10, Rhobtb1, Rpl12, Zfp692, Kdm4c, Sfxn1, Dapp1, Mxd1, Rgs1, Tshb, G430095P16Rik, Pak4, Zfp646, Ldah, Ube2c, Arpc5, Helz, Or2v2, Lrig1, Zfp407, Zfp438, Them4, Zfp57, Fip1l1,
Ccl3, Dgcr6, She, Aldh1a3, Itgb1bp1, Inafm1, Ino80d, Atxn7, Ap2b1, Arl10, Vps13d, Erfe, Hmgn2, Zfp708, Eepd1, Phldb3, Crmp1, Slx4ip, Sec24b, Miga1, Zfp672, Smn1, Igf2bp1, Fam131a, Ccdc50,
Mims1, Vpreb1a, Abhd12, Dazap2, Gpat3, Samd4, Dnajb4, Dnajc11, Bud31, Pycr3, Apobr, Prtn3, Hjurp, Sp1, Lats2, Tmem191, Rhob, 1500011B03Rik, Cript, Zbp1, Pltp, Chrna4, Casp3, Cdc50a, Zdhhc14,
Cracd, Mfsd2a, H1f4, Styx, Tmem40, Kif26b, Mprip, Junb, Kcp, Gmcl1, Rcor2, Rps6ka3, Lrrc75b, Rps3a1, Zfyve16, Irf2, Kmo, Raly, Stx8, Nploc4, Klf11, H2aj, Rbak, Rilpl1, Fbh1,
Atxn7l1, Dnajc16, Cln3, Zfp473, Dvl1, Tusc2, Mrpl2, Gsk3b, Slc15a3, Gm20503, Snx10, Extl2, Mdn1, Actr3b, Fgfr1, Adnp2, Cenpa, Elmo1, Ap5m1, Dmxl1, Isg20l2, Dixdc1, Otx1, Sesn1, Ppa2,
Foxp1, Ndufa9, Hectd1, Casp2, Gzf1, Vav2, Dctpp1, Pdia3, Scnm1, Havcr2, Yae1d1, Ttc33, H2ac23, Eno1, Tmeff2, Eif3k, Cox7c, Eif2ak4, Nt5c2, Mindy2, Sirt2, Slc1a5, Slc35f5, Rgs14, Purb,
Wdr45b, Ctdspl, Ripor3, Dnai3, Ctsz, Bag1, Zbtb8os, Elk1, Klhl15, Zbtb20, H1f8, Ccn1, Tmem116, R3hcc1l, Coq8a, Tert, Ambra1, Slc25a38, Ccdc6, Gm10840, Nrbp1, Naprt, Zfp3, Trappc6b, Net1,
Ythdf2, Anapc10, P2rx2, Tia1, Fxr1, Pmpca, Slc35b3, Gm9925, Dmpk, Pcyt2, Cip2a, Nckipsd, Kank4, Rab23, Cntln, Tmx3, Aga, Tor1a, Cspp1, Ccnt2, Dram2, Tfpt, Ppp3cb, Ap2a2, Brd7,
Spice1, Anxa11, Pnpla2, Sphk2, Foxo6, Mib1, Rnf103, Snx31, Eif4e2, Tex19.1, Egln1, Ssh1, Retreg3, Lsm14b, Lrrc4, Tenm4, Pkp1, B4galnt2, Dgkh, Ank1, Farsb, Gtf2h2, Trmt112, Zfp263, Zfp740,
Bicd1, Dera, Zcwpw1, Zbtb32, Sh3bp4, Il4, Nampt, Igtp, Nr4a2, Paqr4, Sdf2l1, Rhno1, Zfyve28, Gnb1l, Sh3bp1, Ddhd2, Pafah2, Kxd1, Rbm42, Ttc21b, Nt5dc1, Haspin, Pnp, Bzw1, Tomm40,
Cox5b-ps, Samd10, Dzip3, Fam216a, H6pd, Map3k20, Erbin, Denr, Sppl2a, Rpl31, Cct4, Clock, Spef2, Tpm2, Thap3, Gnao1, Fgd1, Plpp1, Pask, Snx1, Acadm, Cop1, Kbtbd12, Pde4dip, Stk16,
Ywhaz, Sugp1, Tcea1, Hoxd1, Pik3r2, Stpg2, G3bp2, Ccnh, Tsc22d2, Ptch1, Nod1, Dhrs7, Acaa2, Slc35a1, Vdac2, Ttc7, Rgs19, Smo, Cox16, Ano8, Dpy19l4, Slc29a1, Kat7, Ttc17, Rasa3,
Adipor1, Myl10, Gm7008, Fbxw7, Wdr91, Retsat, Fyttd1, Ube3b, Wrap53, Ubr3, Chaf1b, Rasgrp2, Mettl16, Ogfod3, Smad7, Atp1b1, Cmah, Insr, Mccc2, Inpp5k, Reln, Mrps18a, Grap, Gmeb1, Mtmr2,
Rnf41, Rab29, Nprl3, Erlin2, Spa17, Plk2, Ddx39b, Gm44503, Ginm1, Cnih4, Dohh, Creld1, Tas1r1, Gtf3c2, Mfsd12, Mrfap1, Sepsecs, Hdhd3, Arfip1, Chrnb2, Zfp113, Zfp963, Lrrc73, Hibadh, Rnf227,
Polb, Ola1, Psma4, Snapin, Chd8, Dusp26, Taf12, Gm10699, Mov10, Capn10, Ctnna1, Gins2, Map2k4, Mrps16, Grhl3, Rpp40, Ndufc1, Dhcr24, Disp2, Ttc9c, Mbtps1, Ccne2, Ndufa2, Wdr77, Mapk11,
Crip2, Golt1b, Hycc1, Mgat4a, Ngdn, Smim10l2a, Septin4, Zfp879, Ifitm1, Acbd5, Raet1e, Ldb1, Nup85, Foxj1, Elac2, Slc61a1, Cipc, Apbb1, Cdk1, Mcm6, Prxl2a, Ube3a, A530084C06Rik, Pla2g2c, Shank2,
Nrcam, Rhebl1, Fam120a, Hemgn, Sgo2, Lacc1, Zmym2, Vps18, Nipal3, Bag5, Tax1bp1, Nt5m, Cstad, B4galnt4, Trpm8, Fbxo30, Snap23, Zfp661, Guf1, Smg8, Tkt, Copz1, Ctps2, Slc2a3, Pias3,
Ift25, Camkmt, Tmem107, Txndc15, Arnt, Zfp687, Lpar5, Emd, Ube2f, 1700056E22Rik, Lipe, Ptcd2, Bri3bp, Mcf2l, Dclre1a, Slco4a1, Fads6, Plekhg4, Fndc3b, Cfap61, Surf2, Cdc25b, Tspan17, Oaz2, Tgfb2,
Rarg, Vstm5, Wdr48, Cfap57, Abcc10, Znfx1, Myl4, Dcun1d5, Plxna4, Insm1, Macf1, Mettl3, Rnf157, Chn2, Tbck, Fam161a, Bscl2, Irak1, Telo2, Scn4b, Mapk3, Med7, Tmem164, 2010109A12Rik, Rnf215,
Cd83, Rnf38, Rps14, Dexi, Mgst2, Insc, Ncald, Fbp2, Pomt1, Gng10, Brpf3, P2ry13, Sdhb, Dmwd, Psmf1, Phf11b, Smim1, Nckap5l, Alkbh7, Sdad1, Usp31, Creg1, Klf2, Ercc6l, Aida,
Styk1, Hsdl1, Dffb, Ankrd13a, Taf7, Nav2, 2810021J22Rik, Crls1, Eif4g3, Cap1, Zfp26, Rspry1, Snrpd3, Mien1, Bnip2, Lmtk2, Klf4, Prdx4, Sigirr, Mad2l1, Get1, Rdh14, Atl3, Abcb10, Tpgs2,
Bhlhe23, Ralgps2, Axin2, Abl2, Tmem271rt, Dnal4, Cnnm2, Bloc1s3, Ankra2, Rars2, Cacfd1, Por, Dbn1, P4htm, Tagln, Ppp2r2d, Lrtm2, Psen2, Lrrc74b, Rplp0, Chd9, Cep41, Mrps27, Akap11, Khdc1b,
Gnpat, Tasor, Aasdh, Ankrd13d, Inpp5a, Grk4, Rpl7a, Prpf3, Wipf1, Trp53i11, Prkar1b, Dut, Fndc4, Phf20, C1ql4, Zswim4, Gne, Hfm1, Alpk3, Sart1, 1810010H24Rik, Ogg1, Lamc3, Hsd3b7, Afap1l2,
Ccr4, Bloc1s2, Hyal2, Lhx4, Mrpl30, Ptger4, Nras, Map3k7, Arpc5l, Ficd, Lin52, Fbxl18, Frs3, Ccnd2, Lrrc24, Mtarc1, Plk5, Pde6d, Khsrp, Trak2, Rtkn, Supv3l1, Syncrip, Tmem240, Senp6,
Il10, Cog3, Nat10, Btla, Hlx, Slc35d3, Slc35h1, Sptb, Cd300c, Sema4b, Rdm1, Myrf, Herpud1, Rab9, Akap1, Gcc1, Atp5pd, Slc52a2, Slc35f6, Atf2, Dlx6, Prss36, Rnf8, Pik3r1, Mtif3,
Chac1, Tardbp, Kifap3, Rexo1, Mapk6, Kbtbd7, Ddx56, Eif4g2, Pwwp3a, Zfat, Sfpq, D5Ertd579e, Vps28, Taok1, Tcp11, Zfp105, Paqr3, Tpra1, Bbip1, Cdc42ep4, Mrnip, Xkr5, Kctd13, Lrrc56, Casp8ap2,
Lhx6, Tssk6, Cdkl3, Myo18a, Adnp, Cdk5r1, Phf12, Cebpg, Oit3, Kpna3, Pkdcc, Taf5l, Mpnd, Acyp1, Lrpprc, Acp5, Tmco6, Abcc5, Spata18, Evc, Mettl25, Dap, Adra1a, Chsy1, Rims4,
Dlx1, Gapdh, Pgap2, Efnb2, Zfp408, Saraf, Ccn2, Lpar3, Slc16a14, Gm4922, Adamtsl4, Edc3, Gngt2, Tfe3, Ints1, Snrpc, Atg12, Zfp868, Trib3, Sart3, Cdip1, Cxcr6, Tff1, Adat3, Plxnc1,
Calu, Psat1, Acer2, Rpl26, Sord, Gstcd, Tor4a, Top1, Enah, Txnip, Pex14, Psmd4, Maml3, Lsm14a, Usp42, Atp5f1c, Speer1f, Mtmr6, Pon2, Dtymk, Hivep1, Cebpb, Jcad, Syt12, Grhl1,
Ash1l, Ptrhd1, Mrps35, Zbtb25, Fastkd3, Kif5b, Dcxr, Cxcl12, Ulk4, Ap2m1, Bhlhe40, Cx3cl1, Tbcc, Zxdc, Cabcoco1, Vma12, Dusp12, Ttc21a, Spns2, Msh4, Dctd, Ing4, Pfdn2, Myo15b, Nxn,
Qsox1, Aurkb, Sgms1, H2bc4, Zfp839, Pabir1, Nktr, Phc2, Kcnc1, Cops4, Fndc1, Cpsf4, Zfp800, Map10, Dnajb9, Rufy4, Litaf, Prr14l, Clybl, Mul1, Shisa8, Coq6, Ago3, Amer3, Kcnk2,
Slc24a4, Hyou1, Gpr107, Appl2, Rrp7a, Senp3, Bbs7, Ap2s1, Ttbk2, Ankrd34b, H2ac4, Gorasp1, Kif1a, Ngly1, Limk1, Foxred1, Pou2af3, Ralbp1, Aagab, Fnbp4, Hspa5, Tmem179, Ogt, Eme2, Ascc1,
Pdzd4, Tti1, Mrpl35, Isca2, Plcb2, Jmy, Psmd1, Sox12, Srsf9, Ppp1r13b, Lmtk3, Mmp17, Mob2, Aspscr1, Srp19, Tbc1d13, Erbb3, Tbc1d20, Eef2k, Crtc2, Ston2, Safb2, Map6d1, Enkur, Bap1,
Gars1, Lratd2, Dennd5a, Osgin2, Rab13, Sumo1, Kdm3b, Mtg1, Basp1, Commd3, Zfp146, Irgm1, Nsun5, Mta3, Ggt1, Lxn, B3gat2, Sgtb, Foxo3, Atxn7l3b, Mcm2, Pkd1l2, Trappc6a, Snrnp70, Fkbp5,
Smpd2, Ndufaf5, Rab24, Polr1c, Trim2, Mycbp2, Acadl, Pus1, Erich1, Cmc2, Akap7, Npm3, Serpinb12, Tmem115, Cpsf6, C1qtnf4, Oard1, Itih5, Lrp6, Ak9, Rnps1, Bloc1s6, Paqr8, Snrnp40, Apbb3,
Cracr2b, Vmn1r5, Cdca2, E4f1, Cebpz, Mmgt2, Hebp1, Jdp2, Aff1, Sik1, Mrpl58, Slc67a2, Umad1, Ubr4, Cdc27, Acot9, Tmem38b, Lilra6, Pnma8b, Tada1, Arvcf, Ccdc88c, Sec23ip, Tmem65, Gpalpp1,
Ctdsp2, Ccdc77, Taz, Abcd1, Rnf43, Pttg1, Man1a2, Kri1, Fxr2, Itpk1, Dab2ip, Gm28308, Ccdc112, Gtf2i, Pygo2, Nol9, Prkcq, Spcs2, Pitx2, Tma16, Rhbdf2, Ripor2, Arhgap15, Gm10762, Sidt1,
Tcof1, Abcd3, Ube2d1, Lix1l, Gpr171, Pgm5, Nusap1, Ercc2, Btg2, Ei24, Scyl2, 4930558K02Rik, Mbd6, Pld2, Zfp101, Nav1, Slc1a1, Edf1, Grb2, Elavl1, Mmd, Anapc4, Sap30bp, Cd276, Tspan2,
Mrgbp, Cep63, Kmt5b, Zranb1, Rnf24, Zdhhc8, Edc4, Hspa8, Alg2, Gabpb2, Prdx3, Podnl1, Prss12, Hnrnpa1, Snx29, Xpo6, Ndufaf4, Hpn, Prpf38a, Srgap2, Rab40c, Fitm2, Gucd1, Ncapd2, Foxm1,
Rpap2, Znhit3, Fmnl3, Oser1, Magi1, Atf1, Nmb, Mmp28, Larp1, Ndufa10, Cln6, Utp18, Arid1a, Rprd2, Sqstm1, Nudt1, Ncoa4, Gpr84, Il15ra, Rnf6, Stat5a, Saxo2, Zbtb49, Aaas, Agpat5,
Wdr1, Nup37, Wnt2b, St6gal1, Parl, Brd2, Rps10, Mesd, Fank1, Mtcp1, Cdc42se2, Zmiz2, Kif23, Adgra2, Ezh1, Cuta, Pgap4, Itpa, Plxnb3, Dad1, Otud1, Rtel1, Cdipt, Utp11, Nfia,
Ankrd29, Egr3, Nop56, Yipf3, Slc30a7, Fam174c, Cebpzos, Usp2, Crbn, Adgrg1, Ptdss2, Mepce, Uggt1, Ppp1r3f, Gzmb, Zmym3, Rell1, Hip1, Pisd, Zbtb21, Rapgef1, Pgm1, Snrpb2, Zfp995, Cog5,
Siae, Ablim1, Kank1, Acad8, Rsbn1, Esyt2, Cybc1, Tmsb10, Tbrg1, Slco3a1, Memo1, Cpne2, Pdk3, Shc4, Terf2, Foxa1, Morn2, Ankrd39, Whr1, Eps8, C3ar1, Snrpg, Fam149b, Ppcs, Hmgcr,
Tmem255a, Lss, Wiz, Ppp2r3a, Ccr8, Dcps, Gm14410, Phldb1, Pax6, Nudt18, Abca17, Tmed9, Parp4, Mrps18c, Trgj4, Slk, Nrxn2, Usp16, Spta1, Ankrd28, Rps12, Ypel2, Med28, Orc4, Psma2,
Insig2, Lrrc51, Golga1, Numb, 1810049J17Rik, Tmem51, Lyplal1, Taf1a, Rplp2, Bola3, Ism1, Rwdd2a, Atp5pf, Nup153, Nabp1, Shc3, Rita1, Ripply2, Nek8, Lsm6, Eps15l1, Ints9, Dhodh, Ndufs3, Mblac2,
Rpl22, Hint3, Supt5, Dcun1d2, Chmp6, Ighmbp2, Tle6, Slc10a3, Rnf212, Bcl2l11, Rab18, Nucks1, Rai1, Gcat, Pced1b, Lims1, Cibar1, Tirap, Zdhhc20, Fuca1, Slc25a3, Irf8, Soat1, Klhl7, Usp24,
Ap3s2, Tgfb3, Mtrex, Ramac, Rfx3, Klhl10, Stat5b, Arf2, Zfp398, Gprasp3, Ecd, Mtmr1, Slc25a43, Susd6, Ark2n, Tlcd3a, Cast, Eif3d, Zfp28, Trpc4ap, Samd1, Ranbp2, Vcp, Ccdc28b, Gm49342,
Tob1, Fbp1, Pafah1b3, Slc25a40, Snx32, Baz1b, Emc7, Tedc2, Rer1, Mapk9, Clcn5, Snx22, Poldip2, Polr2e, Nbas, Kifc3, Trrap, Parp6, Got1, Wdr11, Zfp771, Pex12, Ikbkb, Ccdc59, Gpsm2,
Diaph3, Kctd1, Rccd1, Metap2, Cry2, Dusp22, Dsel, Tamm41, Set, Slc25a14, Kank2, Tsku, Cyfip2, Zdhhc23, Pdzrn3, Rfc5, Rpa3, Dnajb14, Primpol, Pbx3, Ca8, Phyhd1, Ccdc102a, H2-K1, Cadm4,
Pigq, Depp1, Lsm10, Cbx2, Snrpe, Tcta, Rnf128, Zfp386, Optn, Hps1, Nf2, Lman1, Trav17, Myb, Zfhx3, Dek, Ado, Dcp2, Prelid3b, Gpr137c, Sack1f, Elmod3, Tbl1xr1, Pigs, Fhip2a,
Sec24d, Ccdc117, Eddm13, Rreb1, Emc9, Ccdc86, Nop9, Map3k10, Rnf111, Tbx19, Nebl, Tef, Rbfox3, Ppp2r5e, Foxj2, Wdr93, Prn, Prr5l, Scp2, Arhgef10, Rhot1, Glod4, Slc6a8, Pcyox1l, Arl3,
Creld2, Rgcc, Gamt, Chga, Gcnt1, Tada3, Mkks, Kctd20, Trp53rkb, Gatad2a, Tex14, Morf4l1, Tatdn2, Calm3, Pdxk, Mrps6, Nudt16, Casc3, Eif4e, Tpp1, Ppp1r14a, Ythdc1, Abhd13, Nek6, Marchf3,
Trmt6, Snapc4, Mef2d, Cdk5rap2, Katnbl1, Gm10718, Asb11, Eeig2, Vat1, Prkd3, Osgep, Hdac4, Uck1, Shd, Fbl, Atr, Prcd, Dip2a, Icos, Ccnt1, Alg1, Rbp7, Atp1a3, Sys1, Ppp4r3b,
Rpe, Cfap299, Aatf, Mocs1, Nab1, Add1, Sinhcaf, Pax5, Rtn4ip1, Cfap46, Ube3d, Timm9, Ctdnep1, Aamp, Clptm1l, Rab10, Mtf1, Hps6, Nlrp3, Nrf1, Skil, Rac3, Bcl2l1, Ska1, Chad,
Rbm12, Zc3h7a, Hsf2, Fhdc1, Csnk2a2, Marveld2, Rock2, Acbd6, Drc3, Cenpn, Tec, Cwc25, Esr1, Hif1an, Actr8, Wdr3, Myl12b, Cr2, Gatd1, Slc35e1, Lrrc7, Gnl3, Nap1l1, Dynll2, Bcat2,
Msl3, S100a11, Plag1, Plaat5, Lsm12, Trav16d-dv11, Hpf1, Praf2, Fance, Mideas, Alk, Hcn2, Mid1, Dll3, Kdg4, Gata3, Rps17, Zdhhc24, Zfand3, Marchf10, Orc5, Tnfsf13b, Sp3, Wnt3, Ankrd10,
Pabpc2, Eif1b, Ciz1, Il4i1, Rnf123, Nfat5, Hbp1, Eef1a1, Pld3, Gsta4, Dchs1, Gpr55, Efemp2, Lef1, Arhgap35, Rbm43, Smim29, Atic, Tab2, Atp10d, Map3k1, Arhgef12, Pfkp, Gpr68, Bdh1,
Zer1, Dpm3, Spag9, Taok3, Tti2, Psma1, Smg5, Eef2kmt, H2-T22, Slc37a4, Cdk4, Caskin1, Grsf1, Lpin1, Acox3, Gm5111, Ogdh, Meis3, Taf4b, Gnb1, Eci1, Trap1, Kifc5b, Nubpl, Itga5,
Rab6a, Pradc1, Slc39a7, Fam98c, Dnajc24, Ckap5, Fbxo31, Asb7, Stxbp4, Gramd2a, Xrn1, Chchd4, Xrcc2, Frg1, Ywhaq, Top3a, Lias, Hdgf, Yrdc, Rom1, Tdp1, Crybg1, Dgkz, Plekhm2, Kcnd3,
Inpp5f, Rpsa, Cbs, Ranbp6, Asxl1, Wdr12, Espn, Ezh2, Lrch3, Prkar1a, Knop1, Elovl1, Zfp36l2, Smim20, Nadsyn1, H3-3a, Pfkfb4, A830005F24Rik, Ssr2, Rgmb, Poll, Garnl3, Dnajc14, Cfap410, Chmp7,
Acox2, Zfp512b, Kiaa0895, Acad11, Ptges3, Ctnnbip1, Tuba8, Ttyh1, Rabggtb, Cox20, Enpp4, Ptbp1, Ccdc69, Kmt5c, Mtch2, Tctn1, Nfasc, Nt5dc3, Asb13, Hagh, Mfhas1, Larp1b, Kbtbd3, Rft1, Tomm20,
Ighv1-47, Plekhm1, Tada2a, Ercc4, Fam193b, Paqr7, Lsm2, Ccno, Map3k11, Mon1b, Pfdn4, Gcdh, Entrep3, Mrpl53, Rpap1, Sox6, Washc1, Slc35a2, Ubr7, Heatr5b, Tamalin, Stoml2, Lins1, Tpm3, Kdm4b,
Matk, Pkdrej, Synrg, Zfp526, Cnr2, Trbv23, Isy1, Mrpl27, Gmpr, Erp29, Iffo1, Pde11a, Cdk19, Nsd2, Asb6, Hmgb3, Ddx3x, Rhobtb3, Slc20a2, St7l, Smpd3, Tmem120a, Tbc1d10a, Zfand4, Mark1,
Cchcr1, Stx16, Stk24, Vamp5, Npdc1, Polr2m, Rnf145, Lyrm4, Tsg101, Fhit, Rwdd1, Trub2, Stam2, Ets1, Plekha8, Vrk3, Snx18, Lrrc45, Arhgef9, Ep300, Zbtb4, Ift56, Atp5po, Mtcl1, Podn,
Tmem248, Prc1, Aif1l, Trav6n-6, Sav1, Gtf2e2, Srgn, Fgf13, Ccnyl1, Gstz1, Exosc5, Capn1, Rcbtb2, Ndufv1, Wnk2, 6430550D23Rik, Nupr1, Zdhhc2, Dcun1d4, Uhrf2, Tubgcp6, Top1mt, Ube4a, Dusp14, Klhl36,
Sp140l2, Uvssa, Stxbp3, Hspa9, Cdk9, Ttc39d, Zfp185, Wdtc1, Nfe2l2, Pdlim7, Prr23a2, Rpa1, Kif24, Carm1, Ilrun, Lamp2, Lysmd3, Lpp, Coasy, Huwe1, Cars2, Yars2, Ppfia3, Rmdn3, Sf3a3,
Pno1, Crot, Necap1, Hdlbp, Btk, Arhgdig, Wfdc3, Cotl1, Cdca8, 4930519P11Rik, Eif1a, Prpf38b, Gna15, Ptma, Apmap, Il31, Flnb, Magix, Fbxo48, Anp32e, Dmbx1, Ndc80, Dpep2, Lrrcc1, AW554918,
Glb1l, Spr, Ptafr, Maf1, Pfas, Ildr1, Zfp148, Rpl15, Drd1, U2af2, Fancl, Exosc4, Ppid, Ifi204, Golim4, Xkr6, Fdft1, Vmp1, Qtgal, Acad9, Themis, Barhl1, Son, Castor1, Rmnd5b,
Smarcc2, Thumpd2, Rfxap, Arpp21, Riok2, Abcg4, Mipep, Suz12, Pdcd11, Plgrkt, Map4k4, Fras1, D130043K22Rik, Cox11, Fam241b, Rcc1, Gm43738, Lypd6, Rbx1, Cd86, Utp25, Krit1, Rsad2, Skic2, Fahd1,
Bdh2, Nme2, Bbc3, Nmnat1, Zfp414, C1qbp, Atf7ip, Ppard, Kcnj16, Gar1, Prr13, Tctn3, Sh3gl1, Rpl23a, Cblc, Rbfa, Chd2, Rbm45, Epb41l4a, Actn1, Ppp3ca, Smyd5, Colgalt1, Pcgf1, Pikfyve,
Pdcd5, Ralgapb, Dock8, Rnf126, Gipc1, Plin3, Camsap1, Llph, Arl4a, Ccdc88a, Cul2, Trpm2, Hspa12b, Ly9, Wipi2, Tmem79, Dyrk1b, Gale, Pde8a, Hs1bp3, A930003A15Rik, Tent2, Cd52, Swt1, Hid1,
Cd1d1, Cdk10, Slc26a11, Bet1l, Vkorc1l1, Upp2, Lrrc46, Lca5, Itgb2, Thap11, Ankrd44, Src, Tmem268, Srgap1, Heatr5a, Rnf207, Csf2ra, Pdrg1, Fbxw9, Zc3hav1, Jph3, Astl, Wdr25, E030030I06Rik, Dnajb6,
Mia2, Rragc, Trbv19, Supt3, Efr3a, Mettl26, Stk25, Susd3, Leprotl1, Ess2, Crcp, Zranb2, Taok2, Ociad1, Tor1aip2, Psme2, Zfp784, Fus, Hcfc1, Akna, Zfp777, Efl1, Srsf1, Mgat5, Tmem216,
Def8, Neil2, Nkain4, Prdx1, Trank1, Chfr, Ube3c, Slc25a51, P4ha3, Tinf2, Stard4, R3hdm4, Mylip, Trappc4, Washc4, Vps4a, Gm6658, Fam91a1, Rnf113a2, Pdss2, Tacc1, Socs5, Gnl1, Wdr5, Kcnn4,
Zswim9, Mogs, Dicer1, Zfp768, Stard6, Bola1, Lin54, Syce2, Ubxn1, Atp2a3, Nek9, Recql4, Zdhhc4, Nme6, Gnb2, Marcksl1, Lrrc8d, Pkn2, Cherp, Apba1, Pigk, Dph7, Psmg4, Rps4x, Pgpep1,
Dph1, Rras2, Sdcbp, Alas1, Lonrf2, Srrm1, Cinp, Inpp4b, Mxd3, Chst14, Dxo, Fbxw5, Pcm1, Rpf2, Gm37988, Kif16b, Rbbp7, Drg2, Epg5, Phf2, Aff4, Zbtb38, Zbtb5, Nadk2, Pctp,
Dido1, Tcf7l2, Rnd2, Npas1, Lfng, Pmm2, Coq4, Rasgrf2, Fhl4, Hnrnpul1, Lck, Hmgn1, Cryl1, St3gal2, Csk, Zfp87, Nmt1, Tgfbr1, Sec14l1, Drc1, Galk2, Pex13, Phf6, Sergef, Elmo2,
Mrpl40, Ttc7b, Kctd11, Dennd6b, Cirbp, Wdr76, Zfp110, Mapk4, Hes6, Gm5464, Cux2, Cplane1, Ndrg1, Mtx2, Cmtm7, Adprs, Tmcc1, Mrs2, Ttll4, Elp4, Sumo2, Zfp69, Tubb3, Dnmt3a, Recql,
Cyb5rl, Cyp7b1, Bcl2, Cyp20a1, Wdr4, Ears2, Sp4, Tmem43, Bptf, Ppp6r1, Commd10, Gm4861, Rae1, Sh3bp5, Ddx24, Zfp523, Tmbim1, Jazf1, Rhoh, Ppif, Tubgcp2, Nadk, Zfp266, Spop, Nxt1,
Ccdc191, Rpl10a, Fkbp1b, Lhpp, Fam72a, Kin, Gm9776, Amz2, Sema5b, Krr1, Tmem128, Ccdc107, Gaa, Cnppd1, Lonp2, Dennd1a, Rnf152, Gm11168, Smyd4, Pogz, Nr2f6, Amz1, Cep120, Lin9, Ncdn,
Zfp553, Palm3, Snx25, Ccdc43, Nup42, Micall2, Mgat2, Dab2, Cpe, Zbtb12, Spock2, Ywhag, Flvcr1, Syngr1, Ssbp3, Spaca6, Layn, Tceanc2, Ddr1, Myo1c, U2af1, Kndc1, Drd4, Eif1, Scaf4,
Ugdh, Gfm2, Gab3, Lrrc40, Cited1, Ypel3, Btg1, Odad1, Fry, Fbxl3, Qtrt2, Pear1, Tmprss5, Zfp365, Mfsd1, Stox1, Ext1, Papolb, Atpsckmt, Prx, Cyren, Cdc34, Prrg2, Carf, Bod1,
Guk1, Actg1, Vwa5a, Sirt3, Selenoo, Zcchc18, Csf2, Gm26938, Khdc4, Trbv31, Ubac2, Acat2, Odf2l, Rnf130, Pgam1, Mthfs, Cstf2t, Axin1, Klhl28, Parg, Gskip, Galnt7, Slc75a1, Nudt17, Tmc3,
Hacd4, Rbm18, Tspan33, Tsga10, Ttc3, Kras, Hoxd10, Spink10, Mapk1ip1l, Naf1, Topbp1, Nudt2, Tmppe, Hsdl2, Pals2, Pum1, Wls, Ganc, Vamp4, Nat8l, Uba3, Zfand1, Dock7, Rlim, Map4k2,
Ggt5, Kif18a, Comt, Slc35e4, Hs6st3, Izumo4, Mtnap1, Sqle, Ptges3l, Fra10ac1, Plpp5, Trpv2, Rnft2, Gtpbp4, Suco, Uchl5, Chtop, Zfp202, Prkacb, Eya2, Mbtd1, Gorab, Cep250, Bmp7, Zfp560,
Lrp11, Oaf, S100a4, Atp12a, Slc38a10, Nucleolin, Ubxn6, Galnt2, Stk38, Abcg3, Eif2b3, Tex261, Calm2, Zbtb26, Lrrc49, Gdf6, Fabp5, Szt2, Slc25a16, Nr1d1, Mms19, Polr2a, Atxn3, Fxyd5, Cfap54,
Zdhhc3, Wipf2, Cct5, Idi1, Cxcl10, Clcn3, Kpna1, Pigm, Naxd, Atg5, Odad4, Hexb, Micu2, Cops7a, Ppil1, F3, Rmp64, Serac1, Dhrs1, Aacs, Tph1, Uck2, Scara3, Zfp36l1, Tmem87a,
Abca1, Mpv17l, Tmem41b, Cog6, Sh3bgrl3, Ccdc40, Klf14, Gpr45, Aip, Itgb5, Tob2, Pglyrp2, Txndc17, Metap1d, Pdxdc1, Prepl, Mrpl24, Nckap1, D930048N14Rik, Mbnl1, Get4, Plagl1, Elk4, Chd7, Tmem68,
Calr3, Dnhd1, Chpf, Sptbn1, Tasor2, Zc3h14, Vti1a, Higd2a, Grin2c, Tlr6, Gipc3, Trappc8, Rpl9, Mindy3, Nod2, Xrcc4, Ptges2, Myo1d, Alms1, Spdye4b, Galt, Tmem132e, Dcaf13, Arhgap30, Stx7,
Pik3cb, Ca3, Inpp1, Wnt10a, Med17, Catsperz, Dnajc25, Depdc7, Ca11, Zfp518b, Itgbl1, Maneal, Fbxl21, Clcf1, Zmym6, Zbtb44, Herc2, Dnm2, Ap1s2, Pigz, Rnh1, Lrp8, Agfg1, Traf7, Wfs1,
Lypla2, Trappc11, Fgf6, Tbxas1, Hdhd5, Lyset, Pola1, Picalm, Cklf, Hspb7, Rab30, Prex1, Golga2, Mrps33, Yif1a, Hs3st2, N4bp3, Meaf6, Usf2, Tradd, Shc1, Elob, Akt1s1, N4bp2l1, Ccdc158,
Epb41l5, Ndufaf3, Pip4k2b, Pigyl, Mgat4b, Khnyn, Antkmt, Snf8, Per1, Haus1, Fbxl8, Spry4, Xpc, Atf7, Trim3, Raf1, Cracdl, Pkn1, Ccne1, Sun2, Hsd11b1, Natd1, Ccdc171, Pygl, Smap1,
Josd1, Kcnk5, Cpped1, Ahcyl1, Vcl, Gm20479, Trib2, Git2, Exd1, Nlrp1a, Cdhr4, Ppfia4, Tada2b, Cdk5rap3, Phf23, Cdon, Tmem126b, Arhgap21, Ptpdc1, Rassf7, Hsph1, Unc13a, Eif2b5, Gcgr, Zbtb14
